# AACCGGU

Organism: Sus scrofa
Source: miEAA, miRBase Seed family mature

microRNAs (1):
- ssc-miR-582-3p
